# ZNF71 (zinc finger protein 71)

Organism: Homo sapiens
Source: ChEA3 tissue library, hematopoietic
Content: genes co-expressed with the factor in samples of this tissue

Co-expressed genes (300):
EIF4BP1, RP11-317G22.2, BCAP31P2, RP5-966M1.7, RP4-740C4.5, CALM2P1, ACKR4, KRT8P25, HOMER2P2, RP5-964H19.2, COLQ, STK33, PANX1, LRRC26, TBC1D24, ZNF169, LDLRAD4, VN1R84P, BTBD18, PTCD2, RNF5P1, HERC6, PAQR6, UBXN7, RP11-834C11.7,
CYSRT1, RP3-486I3.4, MEIG1, RHNO1, VAX1, KMT5AP1, ARRDC5, MAGEH1, PJA1, HNRNPCP6, CRAT, BMS1, CALM2P4, IGLV5-52, LRRC40, EIF4BP8, FARS2, SNRPCP3, NPPB, NUDCD3, GTF2H2, CDPF1, ARIH1, NPIPB9, FAM120AOS,
USP10, SEC31A, RPL32P31, UXS1, CCZ1B, BRD7, APOLD1, FUOM, SKIC3, ACTBP7, NPIPB8, HIF1A, BTN3A1, MTHFD1P1, ACRBP, TRIP12, RASA4, ZNF239, ZFYVE9, MIA2, OSBP, RP11-492I2.1, EIF4BP3, SENP6, EOLA1,
TRNT1, RPS15AP6, RPL7P9, LBX2, DDX60, FCRL4, MR1, DOCK11P1, CMC1, PSMD10P2, TNNT2, CHRAC1, RP11-378G13.2, ANXA7, EIF4B, ASH2L, RADIL, EIF2D, LMO7DN, EPM2A, FAM76A, NPB, SEMA3B, RP11-496H15.2, LRRC2,
RUNDC1, PCDHB14, GPHRB, HMGB1P26, RP11-368M16.6, CDC42P6, RP13-580B18.1, TYR, FBLN7, MAGEA10, BRD7P2, LRRC37A5P, RP11-749H20.3, RP11-104D3.2, PPP1R42, AC138517.4, RPL36AP26, B3GALT5, USHBP1, MED31, CHST6, GADL1, RPL12P33, ADAMTSL5, PAK5,
ACER1, CTD-2194F4.2, FAM229B, HAMP, TMEM135, ARPIN-AP3S2, TMC7, SLC12A8, TTC16, RP11-30K9.1, CDK4P1, TMC1, HAP1, PAEP, PGA3, OR1AB1P, VWA3B, RPL21P71, ABCB5, RGS7BP, AP002381.2, TRIML2, NPFFR1, ZNF335, TMX3,
TMPRSS13, RP11-331G2.6, AC131263.1, MYOT, CAGE1, ATP5MC2P4, PTMAP3, CNBD2, THTPA, AC009060.1, LYRM4, FAM184B, SPMIP8, FAM227A, RP1-223H12.5, RAPGEF5, TERB1, CFTR, ACSS1, RPSAP45, IGHVII-20-3, RPSAP8, RPL23AP74, DENND2A, WDR31,
TSPAN10, CYP2C9, RP11-15G8.1, GSTA9P, VSTM2A, DRAXIN, ZNF773, ALPP, RNF222, RP11-137N23.1, RPL18AP16, CICP12, ZNF284, RPL7P13, GSG1, MSI1, FMC1, CNGA1, GPX2, TAF9B, RBP1, CIAPIN1, RP11-460G11.2, RAET1E, PTGIS,
SLC25A43, KLB, AL354822.1, IFI35, CLDN4, RP11-567M21.3, ARMC3, AC009237.8, ANKRD16, ALDH8A1, NMNAT1, UGT1A1, RP11-353H3.1, CCDC40, CTA-313A17.3, PHYH, GNAT2, PRR27, DRG1, AC008155.1, KCND3, GGT6, STAC2, PPP1R1C, ETNK1,
IGHVII-28-2, LRRD1, GAPDHP61, FMO3, FBXO16, ZNF843, AC008914.1, FBXO27, GREB1, BSND, EEF1A1P28, PDCD11, WDR17, NIPAL1, YWHAQP5, MAGIX, TRAPPC5, KRT18P59, PRSS27, PGBD5, VSTM4, SVBP, RIMS2, TTLL9, ZBTB8B,
AS3MT, PYGM, PCDHGA5, CFAP92, IPO5P1, MOGAT3, RP11-139K1.2, MRPS18B, RASSF8, ODAD2, RP11-267J23.1, POPDC1, CALR4P, KCTD19, SRGAP3, ARF4, HNRNPA1P15, EEF1A1P6, RP11-324H7.1, GALR1, CTC-505O3.1, RPS3AP26, GAREM2, PDS5A, RP11-25I15.1,
ZNF674, UTP15, DNTT, RP11-725G5.3, FLG2, RPL35P5, MITD1, ANKRD20A1, TMEM69, RPS2P46, HSPA2, CDKL3, GHR, ASGR1, HHIP, CTC-543D15.1, RSPH10B, IQANK1, ARSK, ABCA17P, SLC25A42, B3GAT1, KRT26, ZDBF2, RSKR
